Organism: Homo sapiens
Source: Enrichr library BioPlex 2017
Set type: proteins that physically interact with the named protein or belong to its complex
Resource: http://bioplex.hms.harvard.edu/

Genes (31):
- ADAMTS4 (ADAM metallopeptidase with thrombospondin type 1 motif 4)
- BIRC7 (baculoviral IAP repeat containing 7)
- C19orf44 (chromosome 19 open reading frame 44)
- C1R (complement C1r)
- CCNYL1 (cyclin Y like 1)
- CD27 (CD27 molecule)
- CLEC11A (C-type lectin domain containing 11A)
- CSTF2T (cleavage stimulation factor subunit 2 tau variant)
- DCAF12 (DDB1 and CUL4 associated factor 12)
- DIABLO (diablo IAP-binding mitochondrial protein)
- DNAJB2 (DnaJ heat shock protein family (Hsp40) member B2)
- GAP43 (growth associated protein 43)
- GNAZ (G protein subunit alpha z)
- GPR107 (G protein-coupled receptor 107)
- HTRA2 (HtrA serine peptidase 2)
- LPIN3 (lipin 3)
- LRRN2 (leucine rich repeat neuronal 2)
- LTBR (lymphotoxin beta receptor)
- LYG2 (lysozyme g2)
- NTAQ1 (N-terminal glutamine amidase 1)
- PRDX3 (peroxiredoxin 3)
- RABGEF1 (RAB guanine nucleotide exchange factor 1)
- SPINK7 (serine peptidase inhibitor Kazal type 7)
- TAFA3 (TAFA chemokine like family member 3)
- TAS2R7 (taste 2 receptor member 7)
- TMEM9B (TMEM9 domain family member B)
- TRAF1 (TNF receptor associated factor 1)
- TRAF2 (TNF receptor associated factor 2)
- VPS4B (vacuolar protein sorting 4 homolog B)
- XIAP (X-linked inhibitor of apoptosis)
- ZFAND6 (zinc finger AN1-type containing 6)

Gene set: BIRC2
